Organism: Homo sapiens
Source: DSigDB
Evidence: approved drug, PubChem bioassay activity

Targets (4):
- TDP1 (tyrosyl-DNA phosphodiesterase 1): Potency 0.0596 uM
- PDE3B (phosphodiesterase 3B): Ki 0.15 uM; IC50 0.6 uM; IC50 0.86 uM; IC50 1.1 uM
- PDE3A (phosphodiesterase 3A): Ki 0.15 uM; IC50 0.6 uM; IC50 0.86 uM; IC50 1.1 uM
- SELE (selectin E)

Compound: milrinone
